Organism: Aspergillus nidulans FGSC A4
Source: Gene Ontology annotations
Aspect: molecular function
Evidence codes: IEA electronic annotation

Genes annotated directly (1):
- ANIA_08288 (SacI domain and endonuclease/exonuclease/phosphatase family protein): enables, IEA

GO term: inositol-4,5,6-triphosphate 5-phosphatase activity
Catalysis of the reaction: 1D-myo-inositol 4,5,6-trisphosphate + H2O = 1D-myo-inositol 4,6-bisphosphate + phosphate.
Identifier: GO:1990648
Parent terms: is a inositol trisphosphate phosphatase activity
